Rohon-Beard neuron differentiation
Xenopus laevis, Gene Ontology annotations

The process in which a relatively unspecialized cell acquires the specialized features of a Rohon-Beard neuron.

Identifier: GO:1905275
Parent terms: is a central nervous system neuron differentiation
Aspect: biological process
Evidence codes: IMP mutant phenotype

Genes annotated directly (1):
- notch1.L (notch 1 receptor L homeolog): acts upstream of or within, IMP PMID:31899211
